Lung Injury
Rattus norvegicus, Rat Genome Database disease ontology annotations

Damage to any compartment of the lung caused by physical, chemical, or biological agents which characteristically elicit inflammatory reaction. These inflammatory reactions can either be acute and dominated by NEUTROPHILS, or chronic and dominated by LYMPHOCYTES and MACROPHAGES.

Identifier: DOID:9000310
Synonyms: Lung Injuries; Pulmonary Injuries; pulmonary injury
Parent terms: is a lung disease; is a Thoracic Injuries
Child terms with annotated genes: pneumoconiosis (108); meconium aspiration syndrome (6); Ventilator-Induced Lung Injury (59); Lung Damage, Immunodeficiency and Chromosome Breakage Syndrome (1); Hyperoxic Lung Injury (12); Acute Lung Injury (173); Lung Reperfusion Injury (29); Pulmonary Contusion (2)
Evidence codes: IDA direct assay; IEP expression pattern; IMP mutant phenotype; ISO sequence orthology

Genes annotated directly (64):
- Lbp (lipopolysaccharide binding protein): severity, ISO PMID:19718443
- Faslg (Fas ligand): disease progression, IEP PMID:17786556
- Ccl3 (C-C motif chemokine ligand 3): ISO from CTD PMID:19762220
- Alb (albumin): ISO from CTD PMID:30953400
- Cyp1a1 (cytochrome P450, family 1, subfamily a, polypeptide 1): ISO from CTD PMID:24893714
- Tnf (tumor necrosis factor): ISO from CTD PMID:2518282 | ameliorates, IMP PMID:17786556
- Csf3 (colony stimulating factor 3): ISO PMID:14585735
- Mkln1 (muskelin 1): ISO from CTD PMID:38460002
- Por (cytochrome p450 oxidoreductase): ISO from CTD PMID:33033841
- Ahr (aryl hydrocarbon receptor): ISO from CTD PMID:25831079
- Ltf (lactotransferrin): ISO PMID:16905637
- Cd14 (CD14 molecule): IEP PMID:22081818
- Mme (membrane metallo-endopeptidase): ISO from CTD PMID:21114838
- Il17a (interleukin 17A): ISO PMID:21858022
- Fis1 (fission, mitochondrial 1): IEP PMID:25560372
- Nos3 (nitric oxide synthase 3): IEP PMID:26203915
- Il1b (interleukin 1 beta): ISO PMID:21858022
- Pecam1 (platelet and endothelial cell adhesion molecule 1): ISO PMID:22806890
- Ngf (nerve growth factor): ISO from CTD PMID:20075049; ISO PMID:20075049
- Cxcr2 (C-X-C motif chemokine receptor 2): IMP PMID:15347560
- Sirt1 (sirtuin 1): ISO from CTD PMID:24633890
- Mul1 (mitochondrial E3 ubiquitin protein ligase 1): IEP PMID:26203915
- Bcl2 (BCL2, apoptosis regulator): disease progression, IEP PMID:17786556
- Plau (plasminogen activator, urokinase): IEP PMID:19099788
- Mt2 (metallothionein 2): ISO PMID:17215068; ISO from CTD PMID:18528683
- Bax (BCL2 associated X, apoptosis regulator): disease progression, IEP PMID:17786556
- Bid (BH3 interacting domain death agonist): disease progression, IEP PMID:17786556
- Slc11a2 (solute carrier family 11 member 2): ISO PMID:20336479
- Ace (angiotensin I converting enzyme): ISO from CTD PMID:16001071
- Tnc (tenascin C): ISO from CTD PMID:18978301
- Ager (advanced glycosylation end product-specific receptor): IEP PMID:22093994
- Fgf7 (fibroblast growth factor 7): ISO from CTD PMID:18385170
- Ccl5 (C-C motif chemokine ligand 5): ISO from CTD PMID:39746565
- Foxp3 (forkhead box P3): ISO from CTD PMID:28630656
- Akt1 (AKT serine/threonine kinase 1): IEP PMID:26203915
- Pdgfd (platelet derived growth factor D): ISO from CTD PMID:25280005
- Mtor (mechanistic target of rapamycin kinase): ISO PMID:22483544
- Il23a (interleukin 23 subunit alpha): ISO PMID:21858022
- Icam1 (intercellular adhesion molecule 1): treatment, ISO PMID:24891762
- Gsr (glutathione-disulfide reductase): treatment, IEP PMID:24479952
- Igf2 (insulin-like growth factor 2): IEP PMID:9160836
- Nqo1 (NAD(P)H quinone dehydrogenase 1): IEP PMID:27888691
- Esr2 (estrogen receptor 2): IDA PMID:20195535
- Ntrk1 (neurotrophic receptor tyrosine kinase 1): ISO from CTD PMID:20075049
- Ngfr (nerve growth factor receptor): ISO PMID:17673270
- Itgam (integrin subunit alpha M): treatment, IMP PMID:8102031
- Hmox1 (heme oxygenase 1): ISO from CTD PMID:17365036
- Cxcr3 (C-X-C motif chemokine receptor 3): ISO PMID:17086735
- Ace2 (angiotensin converting enzyme 2): ISO from CTD PMID:16001071
- Nfkbia (NFKB inhibitor alpha): IEP PMID:19321049
- Il6 (interleukin 6): ISO from CTD PMID:19762220
- Il17f (interleukin 17F): ISO PMID:21858022
- Fas (Fas cell surface death receptor): disease progression, IEP PMID:17786556
- Tnfrsf1a (TNF receptor superfamily member 1A): ISO from CTD PMID:10781441
- Tlr4 (toll-like receptor 4): ISO from CTD PMID:22300504
- Ccl2 (C-C motif chemokine ligand 2): ISO from CTD PMID:19762220
- Plaur (plasminogen activator, urokinase receptor): ISO PMID:19435793
- Elf3 (E74 like ETS transcription factor 3): ISO from CTD PMID:21709667
- Cyp1a2 (cytochrome P450, family 1, subfamily a, polypeptide 2): ISO from CTD PMID:25703676
- Tacr1 (tachykinin receptor 1): ISO PMID:17565047
- Tgfa (transforming growth factor alpha): ISO from CTD PMID:11919079
- Parp1 (poly (ADP-ribose) polymerase 1): ISO from CTD PMID:16127429
- Ccl4 (C-C motif chemokine ligand 4): ISO from CTD PMID:19762220
- Mx1 (MX dynamin like GTPase 1): ISO PMID:31921151

Further genes annotated to more specific terms (267):
Acan, Ackr1, Acvr1, Adar, Adipoq, Adra2a, Aff4, Agt, Agtr2, Akap12, Alg11, Alox15, Aoc2-ps1, Apoa1, Aqp5, Arg1, Arhgap22, Arpc2, Asah1, Ascl1, Atf2, Atf6, Atp1a2, Atp1a4, Atr,
Axin2, Btnl2, C3, Ca1, Ca3, Casp12, Casp3, Casp8, Casp9, Cat, Cav1, Ccbe1, Ccdc180, Ccl7, Ccr1, Ccr5, Cd209c, Cd209d, Cd28, Cd36, Cdh23, Cfd, Chi3l1, Chia, Chit1,
Clca1, Col1a1, Col3a1, Cpm, Crebbp, Crlf2, Csf2, Ctla4, Ctss, Cxcl1, Cxcl2, Cxcl6, Cyp2b1, Cyp2e1, Cysltr1, Dag1, Ddit3, Edn1, Egfr, Egr1, Elane, Eln, Enoph1, Epas1, Ephb4,
Ephx1, Ephx2, Erbb2, Ern1, F2, F2rl1, F3, Fadd, Fcgr1a, Fcgr2a, Fcgr2b, Fcho1, Fga, Fgf2, Flacc1, Flt1, Fos, Foxa1, Fto, Gadd45a, Gc, Gclm, Gja1, Glcci1, Got1,
Gpnmb, Gstm1, Gstp1, Gstt1, Gzmb, H19, H3f4, Hif1a, Hmgb1, Hmgcr, Hnrnpa3, Hnrnpc, Hs3st6, Hspa12b, Hspa1a, Hspa1b, Hspa1l, Hspa5, Ido1, Ifng, Ift88, Il10, Il12b, Il13, Il17c,
Il18, Il1a, Il1r1, Il1rl1, Il1rn, Il2, Il22, Il27ra, Il2ra, Il4, Il4i1, Ins2, Irak3, Irak4, Itgb2, Jak3, Jun, Kdr, Kif3a, Kras, Lox, Lpcat1, Lrrc29, Ltb4r2, Ly96,
Map3k5, Marco, Mbl2, Mdm4, Mfn1, Mfn2, Mif, Mill1, Mir155, Mir21, Mir223, Mir330, Mir96, Mir99b, Mmp13, Mmp2, Mmp7, Mmp9, Moxd1, Mpo, mt-Co2, Mt1a, Muc1, Myc, Myd88,
Mylk, Nfe2l2, Nlrp3, Nod2, Nos2, Npm1, Nppa, Nqo2, Nsmce3, Nup35, Opa1, P2ry12, Pak1, Pawr, Pdgfb, Pdzrn4, Pfkfb3, Pgf, Pik3cg, Pla2g2a, Pogz, Postn, Pparg, Prdm1, Prdx1,
Prdx2, Prkaa1, Prkcb, Proc, Procr, Prxl2b, Psmb9, Ptch1, Pten, Ptgdr2, Ptgs2, Ptprz1, Rbm26, RT1-Bb, RT1-Db1, RT1-Hb-ps1, Rtel1, Scgb1a1, Scnn1a, Scnn1b, Scnn1g, Sele, Selp, Serpina1, Serpinc1,
Serpine1, Serping1, Sftpa1, Sftpb, Sftpd, Shh, Sirt2, Slpi, Sparc, Spns1, Spp1, Sting1, Tac1, Tap1, Tap2, Tert, Tff1, Tff2, Tgfb1, Thbd, Ticam1, Timp2, Tlr2, Tmprss3, Tnfaip6,
Tnfrsf1b, Tns1, Tp53, Tpm4, Trem1, Trpa1, Trpv1, Tslp, Txn1, Usp18, Vcam1, Vdr, Vegfa, Vip, Xdh, Zc3h12a, Zfp36
